Transcription factor: ZNF569 (zinc finger protein 569)
Species: Homo sapiens
Database: TransmiR v3, ChIP-seq

Level 1: binding at a predicted promoter (2):
- hsa-mir-7-3
- hsa-mir-12136

Level 2: binding at a promoter supported by high-throughput data (1):
- hsa-mir-4485
